Organism: Homo sapiens
Source: GenCC gene-disease validity submissions

Genes (1):
- SERPING1 (serpin family G member 1): supportive (autosomal dominant, Orphanet) PMID:24456027

Disease: hereditary angioedema type 1
Identifier: MONDO:0015053
